Disease: Respiratory Distress Syndrome, Adult
Species: Homo sapiens
Database: DisGeNET, all sources
UMLS: C0035222
Class: Disease or Syndrome

Score 0.3 or more (56):
THBD, EDN1, SOD2, RAMP2, CCL2, ALB, MT3, CHPT1, ACO2, ALAD, AKR1B1, APC, SERPINC1, SERPINH1, CYB5A, EBF1, FGFR4, GABRB1, GNRH1, IFRD1, IGFBP6, IL10, LCN2, LCT, LIM2,
MDH1, MT2A, PLA2G4A, PROS1, PSMA4, S100A4, S100A9, TIMP1, TSPAN8, SLC25A11, PRDX6, ACAA2, FBLN5, CES3, EIF2AK1, MIRLET7B, MIRLET7D, MIR126, MIR127, MIR128-2, MIR18A, MIR19A, MIR210, MIR215, MIR30A,
MIR30B, MIR99A, MIR135B, MIR337, MIR346, MIR380

Score 0.1 to 0.3 (21):
AGER IL1RN CXCL10 HSPA4 PDPN C3AR1 C5 C5AR1 TBXA2R MFN1 MIR26A1 ABCA3 ANGPT2 ACE IL6 CXCL8 SFTPB TGFB1 TNF VEGFA BTBD8

Score below 0.1, mostly text-mined (357):
SFTPD, IL1B, IL17A, SFTPC, ACE2, SFTPA2, MMP9, NFE2L2, SFTPA1, HMGB1, HMOX1, TLR4, NAMPT, AGT, FGF7, IL1A, IL18, MPO, REN, NLRP3, AGTR1, VPS51, ELANE, GABPA, NR3C1,
PI3, SCGB1A1, MIR155, ANGPT1, FAS, CFTR, CRP, MAPK14, F3, HP, IFNG, IGF1, MIF, NFKB1, PLA2G1B, MAPK1, SARS1, STAT3, VWF, YWHAZ, PLA2G7, SMUG1, POLDIP2, SARS2, IL33,
PLB1, LINC01672, ABCA4, FASLG, ARSD, TSPO, CHRM3, CRK, CCN2, DCN, ELAVL1, EPAS1, CBLIF, GZMB, HABP2, HGF, ICAM1, LTA, MBL2, MYLK, NOS3, NT5E, SERPINE1, SERPINA1, PIK3CB,
PLA2G2A, PTGS2, MOK, RELA, CXCL5, SLC12A2, STAT5A, STAT5B, SYT1, TEK, TFPI, TLR3, TM7SF2, AIMP2, GRAP2, PROCR, AHSA1, SIRT3, SIRT1, RNF19A, HPGDS, IL17D, MYDGF, GORASP1, WNK1,
UCN3, IL27, MIR223, MIR34A, PLF, ABO, ACACA, ADCY9, AGTR2, ANXA2, APCS, BIRC3, KLK3, AQP1, AQP5, BMP7, BTK, SERPING1, CAV1, CCNB1, CD14, CD40, CD40LG, CD44, CD59,
CD68, CDH5, CDKN3, CEL, CIRBP, CCR4, COL4A5, CRYGD, CST3, CTNNB1, CTSG, CYP1A1, CYP1B1, CYP3A7, CYP3A5, DAPK1, DEFB1, CFD, NQO1, DNASE1, DPP4, S1PR3, EGF, EPHB2, EPHX2,
ERG, ETS2, F2, F5, FAAH, FER, FOXM1, FN1, FOS, FUSE, GAD1, GJA5, CXCR3, GPT, GZMA, HADHA, HIF1A, FOXA2, HNRNPA1, HRG, HSD11B2, HSPA1A, HSPA1B, TNC, IFIT1,
IFNB1, IGFBP3, IKBKB, IL1R1, IL2, IL2RA, IL4, IL7R, IL13, ITGAM, ITGB2, KDR, KRT19, LGALS3, LHCGR, LY6E, SH2D1A, SMAD3, MCL1, MDK, MAP3K1, CXCL9, MMP2, MMP3, MPP1,
MUC1, MUC5AC, MYC, MYD88, NFKBIA, NFYA, GNE, OAS3, OPRM1, P2RX7, P4HB, PAFAH1B1, PRDX1, CFP, PIK3CA, PIK3CD, PIK3CG, PLAUR, PLCL1, PLD1, FXYD1, POMC, PPARA, MAPK8, MAP2K1,
PROC, PROS2P, PSMD12, PTK2, PTN, RAB27A, PRPH2, RENBP, CCL7, SELPLG, SLC22A4, SMPD1, FSCN1, ST2, TAPBP, TCF21, TERT, TIA1, NKX2-1, TNFRSF1A, TOP2A, TPI1, TST, TXN, TXNRD1,
UGT8, VIP, XDH, CXCR4, ARHGEF5, FGF23, PLA2G10, PIK3R3, HDAC3, TIMELESS, HAP1, LATS1, CCNB2, MAPKAPK2, KL, ADIPOQ, ITM2B, PCYT1B, ATG5, ISG15, PIEZO1, BMS1, AKT3, EBI3, KLF2,
SH2B2, CELF2, HPSE, ARID5A, HCST, IFI44L, KCNQ1OT1, SLC27A5, RIPK3, CNMD, POLG2, ANGPTL2, KPNA6, LY96, IL17RA, SPATS2L, HAVCR1, NOX1, NAAA, SMARCAL1, NOX4, ANGPTL4, CLEC1B, TLR8, TREM1,
ANLN, EGLN1, UGT1A1, PPP6R3, CARMIL1, CPAP, SLC50A1, NSMCE3, IL36G, POLE4, AKR1B10, PELI2, POLD4, ZNF335, POPDC3, CORO7, GSDMD, LPCAT1, DOK3, PANK2, SLC2A10, RAMAC, PARP9, TAS1R3, KAT8,
MINDY4, IL17RC, INO80C, CCDC26, SERPINA12, XKR3, ANKS4B, HCA1, OR10A4, TREML1, H3P44, NPSR1, LINC01194, MIR122, MIR150, MIR211, MIR216A, MIR221, MIR27A, MIR27B, MIR381, MIR146B, MIR494, MIR506, MIR615,
MIR802, AD14, THRIL, LARP1BP2, RNU6-392P, RN7SL263P, H3P5
